Organism: Gallus gallus
Source: singleCellBase
Tissue: Gonad

Markers, PMID 32268081 (2):
NPHS2 PODXL

Cell type: Podocytes, Gonad
Papers: Insights into Gonadal Sex Differentiation Provided by Single-Cell Transcriptomics in the Chicken Embryo
